CDC42BPG (Homo sapiens): relations recorded in curated interaction databases

CDC42BPG interacts with AR (BioGRID) [PMID 32814769]; ATG16L1 (BioGRID) [PMID 33961781, 37689310]; CDC42 (IntAct/BioGRID/HPRD) [PMID 15194684]; CRYBB3 (BioGRID) [PMID 33961781]; DYNLL1 (BioGRID) [PMID 33961781]; DYNLL2 (BioGRID) [PMID 33961781]; EEF1AKMT3 (BioGRID) [PMID 33961781]; ESR2 (BioGRID) [PMID 29509190]; FAM167A (IntAct/BioGRID) [PMID 28514442, 33961781]; FBXW5 (BioGRID) [PMID 33961781]; FOXD4L6 (BioGRID) [PMID 33961781]; HNRNPL (BioGRID) [PMID 28611215]; HSPA5 (BioGRID) [PMID 36042349]; HSPA8 (BioGRID) [PMID 27684187]; KXD1 (BioGRID) [PMID 33961781]; LURAP1 (BioGRID) [PMID 33961781]; LURAP1L (BioGRID) [PMID 33961781]; POU1F1 (BioGRID) [PMID 33961781]; RAC1 (BioGRID/HPRD) [PMID 15194684]; RALBP1 (IntAct/BioGRID) [PMID 31980649]; RHOQ (IntAct/BioGRID) [PMID 15194684]; RHOV (BioGRID) [PMID 31871319]; RNF123 (BioGRID) [PMID 29676528]; RNF31 (BioGRID) [PMID 27545878]; RPL28 (BioGRID) [PMID 33961781].
CDC42BPG interacts with SFN (IntAct) [PMID 15778465]; SMAD4 (BioGRID) [PMID 31932471]; TBK1 (IntAct/BioGRID) [PMID 21903422, 32707033]; THOC7 (BioGRID) [PMID 35831314]; TRMT61A (BioGRID) [PMID 33961781]; UBXN6 (BioGRID) [PMID 33961781]; YWHAH (IntAct/BioGRID) [PMID 28514442, 33961781]; YWHAZ (BioGRID) [PMID 35271311]; ZNRD2 (BioGRID) [PMID 33961781].